GO term: vascular endothelial growth factor receptor 1 binding
Species: Homo sapiens
Database: Gene Ontology annotations
Description: Binding to a vascular endothelial growth factor receptor 1.
Identifier: GO:0043183
Synonyms: Flt-1 binding; VEGF receptor 1 binding; VEGFR 1 binding
Parent terms: is a vascular endothelial growth factor receptor binding
Aspect: molecular function
Evidence codes: IEA electronic annotation; IPI physical interaction

Genes annotated directly (3):
- VEGFB (vascular endothelial growth factor B): enables, IPI with FLT1 PMID:12366396; IPI with FLT1 PMID:16109918
- VEGFA (vascular endothelial growth factor A): enables, IPI with FLT1 PMID:1312256
- CADM4 (cell adhesion molecule 4): enables, IEA
